# CEPVR(WBbt:0004931)

Organism: Caenorhabditis elegans
Source: WormEnrichr library Anatomic Associations WormBase 2018
Set type: genes associated with an anatomical structure

Genes (34):
hlh-13 pnc-1 mapk-15 tyra-3 atat-2 dat-1 arrd-17 sulp-2 ceh-40 che-2 unc-9 bas-1 ace-1 octr-1 cat-1 unc-47 tbb-4 flp-22 cat-4 tsp-17 cat-2 qdpr-1 ptc-3 asic-1 egl-43
sin-3 tba-9 dop-2 sng-1 cle-1 nid-1 srab-12 nhr-67 efhc-1
